resistance to chemicals: decreased (polymyxin B2)
Saccharomyces cerevisiae S288C, Saccharomyces Genome Database phenotype annotations

Parent terms: is a resistance to chemicals: decreased

Genes whose perturbation gives this phenotype (7):
- AZR1 (azole transporter): null, large-scale survey PMID:10407277
- BIT61 (Bit61p): null, large-scale survey PMID:10407277
- MTQ1 (S-adenosylmethionine-dependent methyltransferase): null, large-scale survey PMID:10407277
- NNR1 (NADHX epimerase): null, large-scale survey PMID:10407277
- RCY1 (Rcy1p): null, large-scale survey PMID:10407277
- SUN4 (putative glucosidase SUN4): null, large-scale survey PMID:10407277
- ZAP1 (Zap1p): null, large-scale survey PMID:10407277
